Organism: Xenopus tropicalis
Source: Gene Ontology annotations
Aspect: biological process
Evidence codes: IBA biological aspect of ancestor

Genes annotated directly (1):
- kntc1 (kinetochore associated 1): involved in, IBA

GO term: protein localization to kinetochore involved in kinetochore assembly
Any protein localization to kinetochore that is involved in kinetochore assembly.
Identifier: GO:1903394
Synonyms: protein localisation to kinetochore involved in kinetochore assembly
Parent terms: is a protein localization to kinetochore; part of kinetochore assembly
